# Notch signaling pathway

Organism: Rattus norvegicus
Source: Rat Genome Database Pathway Ontology annotations
Evidence codes: IDA direct assay; IEA electronic annotation; IMP mutant phenotype; ISO sequence orthology; ISS sequence or structural similarity; TAS traceable author statement

The Notch signaling pathway regulates processes involved in early embryonic development. It plays an important role in cell fate determination. Target genes of Notch have been implicated in angiogenesis, somitogenesis and gliogenesis. Deregulation of the Notch signaling pathway underlies a broad spectrum of diseases and clinical conditions.

Genes annotated directly (37):
- Pofut1 (protein O-fucosyltransferase 1): ISO PMID:17761886; ISS PMID:14570055
- Notch1 (notch receptor 1): IDA PMID:11900468; IDA PMID:12853432; IDA PMID:15247148; 4 more
- Ncstn (nicastrin): TAS PMID:12736250; IEA from KEGG; ISO from PID; 1 more
- Jag2 (jagged canonical Notch ligand 2): IEA from KEGG; ISO from PID; ISO PMID:17761886
- Jag1 (jagged canonical Notch ligand 1): IDA PMID:7697721; IMP PMID:15057910; IEA from KEGG; 2 more
- Rbpj (recombination signal binding protein for immunoglobulin kappa J region): IDA PMID:15247148; IEA from KEGG; ISO from PID
- Rfng (RFNG O-fucosylpeptide 3-beta-N-acetylglucosaminyltransferase): IMP PMID:11165380; IEA from KEGG; ISO PMID:17761886
- Dll3 (delta like canonical Notch ligand 3): TAS PMID:14743446; IEA from KEGG; ISO from PID; 1 more
- Adam10 (ADAM metallopeptidase domain 10): ISO from PID; ISO PMID:17761886; ISS PMID:12354787
- Hes5 (hes family bHLH transcription factor 5): IEA from KEGG; ISO PMID:17586813
- Lfng (LFNG O-fucosylpeptide 3-beta-N-acetylglucosaminyltransferase): IDA PMID:12167404; IEA from KEGG; ISO PMID:17761886
- Mfng (MFNG O-fucosylpeptide 3-beta-N-acetylglucosaminyltransferase): IEA from KEGG; ISO PMID:17761886; ISS PMID:9187150
- Psenen (presenilin enhancer gamma secretase subunit): IEA from KEGG; ISO from PID; ISO PMID:17761886
- Notch3 (notch receptor 3): IDA PMID:15247148; IEA from KEGG; ISO from PID; 2 more
- Dll4 (delta like canonical Notch ligand 4): IEA from KEGG; ISO from PID; ISO PMID:17761886
- Maml3 (mastermind-like transcriptional coactivator 3): ISO PMID:17761886
- Aph1b (aph-1 homolog B, gamma secretase subunit): IEA from KEGG; ISO from PID; ISO PMID:17761886
- Mib1 (MIB E3 ubiquitin protein ligase 1): ISO from PID; ISO PMID:12530964
- Psen1 (presenilin 1): TAS PMID:12736250; IEA from KEGG; ISO from PID; 1 more
- Heyl (hes-related family bHLH transcription factor with YRPW motif-like): ISO PMID:17586813
- Psen2 (presenilin 2): IEA from KEGG; ISO PMID:17761886
- Notch4 (notch receptor 4): IDA PMID:10964583; IEA from KEGG; ISO from PID; 1 more
- Aph1a (aph-1A gamma-secretase subunit): IEA from KEGG; ISO from PID; ISO PMID:17761886
- Adam17 (ADAM metallopeptidase domain 17): IEA from KEGG; ISO PMID:17761886
- Maml2 (mastermind-like transcriptional coactivator 2): IEA from KEGG; ISO from PID; ISO PMID:17761886
- Numb (NUMB, endocytic adaptor protein): TAS PMID:12500307; IEA from KEGG; ISO from PID
- Prnp (prion protein): ISO PMID:39147880
- Notch2 (notch receptor 2): IEA from KEGG; ISO from PID; ISO PMID:17761886
- Hey1 (hes-related family bHLH transcription factor with YRPW motif 1): IDA PMID:11741889; ISO PMID:17586813
- Dll1 (delta like canonical Notch ligand 1): TAS PMID:14743446; IEA from KEGG; ISO from PID; 1 more
- Numbl (NUMB-like, endocytic adaptor protein): IEA from KEGG; ISO PMID:15492044
- Maml1 (mastermind-like transcriptional coactivator 1): IEA from KEGG; ISO from PID; ISO PMID:17761886
- Neurl2 (neuralized E3 ubiquitin protein ligase 2): ISO PMID:14986688
- Hes7 (hes family bHLH transcription factor 7): ISO PMID:17586813
- Hes1 (hes family bHLH transcription factor 1): IEA from KEGG; ISO PMID:17586813
- Neurl1 (neuralized E3 ubiquitin protein ligase 1): ISO PMID:14986688
- Hey2 (hes-related family bHLH transcription factor with YRPW motif 2): IDA PMID:11741889; ISO PMID:17586813

Genes annotated directly: IEA from KEGG (17):
- Cirsr (corepressor of RBPJ and splicing regulator)
- Crebbp (CREB binding lysine acetyltransferase)
- Ctbp2 (C-terminal binding protein 2)
- Dtx2 (deltex E3 ubiquitin ligase 2)
- Dtx3 (deltex E3 ubiquitin ligase 3)
- Dtx3l (deltex E3 ubiquitin ligase 3L)
- Dtx4 (deltex E3 ubiquitin ligase 4)
- Dvl1 (dishevelled segment polarity protein 1)
- Dvl3 (dishevelled segment polarity protein 3)
- Hdac1l (histone deacetylase 1-like)
- Hdac2 (histone deacetylase 2)
- Kat2a (lysine acetyltransferase 2A)
- Kat2b (lysine acetyltransferase 2B)
- Ptcra (pre T-cell antigen receptor alpha)
- Rbpjl (recombination signal binding protein for immunoglobulin kappa J region-like)
- Rbpjl2 (recombination signal binding protein for immunoglobulin kappa J region-like 2)
- Snw1 (SNW domain containing 1)

Genes annotated directly: IEA from KEGG; ISO from PID (4):
- Hdac1 (histone deacetylase 1)
- Ep300 (EP300 lysine acetyltransferase)
- Ctbp1 (C-terminal binding protein 1)
- Ncor2 (nuclear receptor co-repressor 2)

Genes annotated directly: ISO from PID (33):
Mfap5, Dtx1, Dner, Adam12, Cntn1, Cdkn1a, Cntn6, Myc, Eps15, Rbbp8, Spen, Cbl, Skp1, Itch, Mfap2, Yy1, Mark2, Dlk1, Sspo, Eno1, Lnx1, Skp2, Furin, Rab11a, Kdm1a,
Fbxw7, Dnm1, Gata3, Il4, Cul1, Mycbp, Ccnd1, Ncor1

Identifier: PW:0000204
Parent terms: is a cell-cell signaling pathway; is a signaling pathway pertinent to development; is a glycoprotein signaling pathway
Child terms with annotated genes: altered Notch signaling pathway (11)
